Organism: Caenorhabditis elegans
Source: WormCat

Genes (1):
ttb-1

Category: Transcription: general machinery: RNA Pol II: TFIIB
